Gene list: Bipolar
Species: Homo sapiens
Database: Enrichr library PheWeb 2019
Set type: genes mapped to variants associated with a trait
Resource: http://pheweb.sph.umich.edu/

Genes (15):
- ACP3 (acid phosphatase 3)
- ACTL7B (actin like 7B)
- AKAP7 (A-kinase anchoring protein 7)
- CPNE4 (copine 4)
- FREM3 (FRAS1 related extracellular matrix 3)
- KRTAP8-1 (keratin associated protein 8-1)
- OGFRL1 (opioid growth factor receptor like 1)
- PIK3R1 (phosphoinositide-3-kinase regulatory subunit 1)
- RP11-144F15.1
- SGCD (sarcoglycan delta)
- TCP11L2 (t-complex 11 like 2)
- TSPAN11 (tetraspanin 11)
- VTCN1 (V-set domain containing T cell activation inhibitor 1)
- ZC3H13 (zinc finger CCCH-type containing 13)
- ZHX2 (zinc fingers and homeoboxes 2)
